Organism: Mus musculus
Source: miEAA, GO Annotations indirect mature

microRNAs (1):
mmu-miR-1905

microRNA set: xenobiotic export from cell (GO:0046618)
